Phenotype: decreased circulating dihydrotestosterone level
Species: Mus musculus
Database: Mouse Genome Informatics, Mammalian Phenotype annotations of single-gene genotypes
Description: reduction in the blood concentration of a potent androgenic metabolite of testosterone
Identifier: MP:0003510
Synonyms: decreased circulating levels of dihydrotestosterone; reduced circulating levels of dihydrotestosterone
Parent terms: is a abnormal circulating dihydrotestosterone level; is a decreased circulating hormone level

Genes whose perturbation gives this phenotype (1):
- Gnrhr (gonadotropin releasing hormone receptor): Gnrhr<hh>/Gnrhr<hh> PMID:15625238
